Organism: Homo sapiens
Source: Probes & Drugs

Targets (17):
- HTR3A (5-hydroxytryptamine receptor 3A): biochemical pActivity 6.3
- ADRA1A (adrenoceptor alpha 1A): biochemical pActivity 6.5
- HTR4 (5-hydroxytryptamine receptor 4): antagonist; biochemical pActivity 10.45
- HTR3B (5-hydroxytryptamine receptor 3B): biochemical pActivity 6.3
- HTR3E (5-hydroxytryptamine receptor 3E): biochemical pActivity 6.3
- ADRA2A (adrenoceptor alpha 2A): biochemical pActivity 7.0
- HTR2C (5-hydroxytryptamine receptor 2C): biochemical pActivity 5.8
- CHRM2 (cholinergic receptor muscarinic 2): biochemical pActivity 5.9
- HTR1A (5-hydroxytryptamine receptor 1A): biochemical pActivity 6.0
- CHRM3 (cholinergic receptor muscarinic 3): biochemical pActivity 5.7
- HTR3D (5-hydroxytryptamine receptor 3D): biochemical pActivity 6.3
- HTR2A (5-hydroxytryptamine receptor 2A): biochemical pActivity 6.3
- ADRA2B (adrenoceptor alpha 2B): biochemical pActivity 5.6
- DRD2 (dopamine receptor D2): biochemical pActivity 6.5
- CHRM1 (cholinergic receptor muscarinic 1): biochemical pActivity 5.8
- ADRA1B (adrenoceptor alpha 1B): biochemical pActivity 6.3
- HTR3C (5-hydroxytryptamine receptor 3C): biochemical pActivity 6.3

Compound: RS 100235
